Gene list: testicular infarct
Species: Homo sapiens
Database: Harmonizome dataset DISEASES Text-mining Gene-Disease Association Evidence Scores
Set type: disease
Association: gene-disease associations from automated text-mining of biomedical literature
Measurement: association by text-mining

Genes (10):
- PHYH (phytanoyl-CoA 2-hydroxylase)
- HBD (hemoglobin subunit delta)
- PTPRC (protein tyrosine phosphatase receptor type C)
- HBB (hemoglobin subunit beta)
- FUT4 (fucosyltransferase 4)
- AFP (alpha fetoprotein)
- PROS1 (protein S)
- MTHFR (methylenetetrahydrofolate reductase)
- CRP (C-reactive protein)
- F8 (coagulation factor VIII)
